# Meclizine H1-Antihistamine Action

Organism: Rattus norvegicus
Source: PathWhiz, Enrichment Map gene sets
Note: members projected from human orthologs

Genes (7):
- Hrh1 (histamine receptor H 1)
- Itpr1 (inositol 1,4,5-trisphosphate receptor, type 1)
- Gnaq (G protein subunit alpha q)
- Plcb1 (phospholipase C beta 1)
- Gnb1 (G protein subunit beta 1)
- Prkcb (protein kinase C, beta)
- Nfkb1 (nuclear factor kappa B subunit 1)

Identifier: PW059891
